L-asparagine catabolic process
Xenopus tropicalis, Gene Ontology annotations

The chemical reactions and pathways resulting in the breakdown of L-asparagine.

Identifier: GO:0006530
Synonyms: asparagine breakdown; asparagine catabolism; asparagine degradation
Parent terms: is a amino acid catabolic process; is a proteinogenic amino acid catabolic process
Aspect: biological process
Evidence codes: IBA biological aspect of ancestor

Genes annotated directly (3):
- aspg (asparaginase): involved in, IBA
- asrgl1 (asparaginase like 1): involved in, IBA
- LOC100486129 (isoaspartyl peptidase/L-asparaginase): involved in, IBA
